Signature: SLE
Species: Homo sapiens
Database: PTMsigDB
Category: disease-associated sites curated by PhosphoSitePlus

Proteins with sites that go up (7):
- AKT1 (AKT serine/threonine kinase 1): S473 up; PMID 34522717
- GRN (granulin precursor): S81 up; PMID 26005049
- H2BC3 (H2B clustered histone 3): K12-ac up
- P62805: K5-ac up; K8-ac up; K16-ac up; K12-ac up
- PPP1R12A (protein phosphatase 1 regulatory subunit 12A): T696 up; PMID 33762326
- PRKCQ (protein kinase C theta): T538 up; PMID 21983831
- S100A9 (S100 calcium binding protein A9): T113 up; PMID 22230807

Proteins with sites that go down (3):
- ELF1 (E74 like ETS transcription factor 1): T231 down; PMID 18714041
- RPS6 (ribosomal protein S6): S235 down; S236 down; PMID 34522717
- SP1 (Sp1 transcription factor): S59 down; PMID 21097497
